Gene set: Hepatic Veno-Occlusive Disease
Species: Homo sapiens
Database: Enrichr library DisGeNET
Set type: genes associated with a disease
Resource: https://www.disgenet.org

Genes (24):
TGFB1 XYLT2 DPYD TNF CSF3 HMOX1 MMP9 MTHFR ERCC2 TYMP PML IL6 IL1B HPSE TYMS SP110 TPMT GSTT1 HFE F5 GSTA1 OCLN FOXP3 ERCC1
